microRNA: mmu-miR-6938-3p
Species: Mus musculus
Database: DIANA-TarBase v9

Targets supported by HITS-CLIP (6):
Canx, Hps6, Hsd17b4, Man2b1, Palb2, Unk
